Organism: Homo sapiens
Source: Harmonizome dataset DISEASES Text-mining Gene-Disease Association Evidence Scores
Set type: disease
Association: gene-disease associations from automated text-mining of biomedical literature
Measurement: association by text-mining

Genes (21):
RET, CALCA, GDNF, MEN1, HNRNPA3, LYPD1, PSPN, ERC1, PTEN, ARTN, FRS2, YARS1, NRTN, CSF1, GART, NTRK1, GAST, IKBKB, CX3CL1, ANOS1, MAPK9

Gene set: familial medullary thyroid carcinoma
OMIM mapping confirmed by DO. [SN]. (Human Disease Ontology, DOID_0050547)
